GO term: ruffle
Species: Xenopus laevis
Database: Gene Ontology annotations
Description: Projection at the leading edge of a crawling cell; the protrusions are supported by a microfilament meshwork.
Identifier: GO:0001726
Parent terms: is a plasma membrane bounded cell projection; part of cell leading edge
Child terms with annotated genes: ruffle membrane (24)
Aspect: cellular component
Evidence codes: IEA electronic annotation; ISS sequence or structural similarity

Genes annotated directly (1):
- tesc.L (tescalcin L homeolog): located in, ISS

Genes annotated directly: located in, IEA (30):
appl1.L, appl1.S, arf6.2.L, arf6.2.S, arf6.L, arf6.S, baiap2.L, cttn.L, cttn.S, dbnl.L, dbnl.S, itgb1.L, itgb1.S, itgb1bp1.S, mtm1.L, mtm1.S, mtmr1.L, mtmr2.L, mtmr2.S, nherf1.L, nherf1.S, palld.L, palld.S, plcg1.L, plcg1.S,
rock1.L, rock1.S, scin.L, vil1.L, vil1.S

Further genes annotated to more specific terms (21):
aif1l.L, akt2.L, akt2.S, appl2.L, arhgap45.L, eps8.L, eps8.S, erbb2.L, erbb2.S, mtmr9.L, mtmr9.S, myo1c.L, myo6.L, myo6.S, pacsin1.S, pacsin2.S, psd.S, sh3bgrl3.L, sh3bgrl3.S, tesc.S, them4.L
